CGP 57380
Homo sapiens, Harmonizome dataset CTD Gene-Chemical Interactions

Link: http://ctdbase.org/detail.go?type=chem&acc=C466997
Set type: chemical
Association: gene-chemical associations by manual literature curation
Measurement: association by literature curation

Genes (7):
- ZFP36 (ZFP36 zinc finger CCCH-type)
- EIF4E (eukaryotic translation initiation factor 4E)
- MKNK1 (MAPK interacting serine/threonine kinase 1)
- IL10 (interleukin 10)
- IL6 (interleukin 6)
- MAPK14 (mitogen-activated protein kinase 14)
- TNF (tumor necrosis factor)
